Organism: Homo sapiens
Source: Enrichr library ARCHS4 IDG Coexp
Set type: genes whose expression correlates most with the named gene across public RNA-seq samples
Resource: http://amp.pharm.mssm.edu/archs4

Genes (299):
AAK1 AC003080.4 AC007790.4 AC016712.1 AC068044.1 AC110926.4 AC114812.9 AC156455.2 AC241585.1 AC245100.1 ACOXL ADAM28 ADCY7 ADPRM AK9 AL078584.1 AL365202.1 AMD1P4 ANKRD36B ANKRD44 AP000354.2 AP006285.1 AP006285.2 AP4S1 APOOL
ARHGAP15 ARHGDIB ARID4B ARL17B ARL4C ATF7IP2 ATM ATP1A4 ATXN7 BCAS4 BCL11B BMS1P4 BTG1 C16orf54 C1orf167 C2orf68 C2orf92 CARD17P CARD8 CARINH CASP8 CATIP CCDC88C CCNDBP1 CCR6
CD6 CFAP92 CFAP97D1 CH17-472G23.2 CHKB CLEC2D CMC1 CNR2 CORO7 CRYBB2P1 CTB-167G5.6 CTC-260E6.9 CTC-454I21.3 CTSLP2 CYB561D2 DDX3Y DENND1C DIP2A DISC1 DNAJC5G DOCK10 DRC8 DRGX DSTNP2 DUSP1
DUX4L18 DYNAP EIF1AY F2RL3 FAM106A FBXW12 FOXL2NB GIMAP1 GIMAP2 GPR82 GPRIN3 GTF2IP7 GVINP1 HCAR1 HECA HELB HRH4 HSPA8P15 IKZF1 IKZF3 IL12RB1 IL7R INO80D INSL6 IRAK4
ITGA4 ITGAL ITK IZUMO2 JAK3 KCTD19 KDM5D KIAA2012 KIR3DX1 KLRC1 KLRD1 KRT8P26 L3HYPDH LCN15 LDLRAD4 LINC02898 LPO LRRC74B LRRC74BNL MARK2P4 MAS1 MDM4 MDS2 MGAT4A MOGAT3
MORN3 MPHOSPH8 MPV17L MTND4P30 MYL6BP1 NFIB NICN1 NKAIN2 NLRC3 NLRC5 NMT2 NPAT NPFFR1 NPHP3 OPRM1 OR6R2P OTUD6A OXNAD1 P2RX4 PCDHB1 PCSK7 PDE4C PDLIM2 PES1P1 PIGBOS1
PIK3IP1 PKD1L2 PKMP3 PNISR PNLIPP1 PNPLA1 PPP5D1P PRF1 PRL PSMB9 PSME2P2 PSTPIP1 PTGES3P2 RAD51D RAPGEF6 RASGRP2 RHBG RILPL1 RIPOR2 RNF125 RNF168 RP1-296G17.3 RP1-76C18.1 RP11-1016B18.1 RP11-1094M14.8
RP11-142L4.2 RP11-15G8.1 RP11-231P20.2 RP11-240E2.2 RP11-252I14.2 RP11-268I9.1 RP11-274E7.2 RP11-307A17.2 RP11-355K23B.1 RP11-383F6.1 RP11-395P16.1 RP11-44F14.1 RP11-455G16.1 RP11-484L7.2 RP11-551L14.4 RP11-566K19.12 RP11-586D19.1 RP11-648O15.1 RP11-686D22.10 RP11-705C15.2 RP11-74M13.4 RP11-793H13.10 RP3-449O17.1 RP3-465N24.5 RP5-1000K24.2
RP5-1198O20.5 RPL23AP31 RPL31P33 RPL35AP33 RPL7P53 RPS4Y1 RPS6P25 RRN3P1 S1PR1 SCART1 SELL SEMA4D SEPTIN1 SEPTIN14 SH2D1B SIDT1 SIGLEC11 SIGLECL1 SLA2 SLC14A2 SLC25A45 SLC30A2 SLC35G5 SLC39A11 SLC7A5P1
SLFN12L SLIRP-OT1 SNRK SNRPD2P1 SP100 SP110 SP140L SPAAR SPACA7 SPDYE21 STAG3L3 STK17B STPG1 STRIP1 SUZ12P1 TBC1D10C TC2N TCAF2 TCF7 TCP10L2 TEFM TESPA1 TEX35 TMC8 TMEM156
TMEM204 TMEM213 TMEM71 TNRC6C TPTE2P2 TRABD2A TRAF3IP3 TRAF5 TRBV7-6 TREX2 TRIM38 TRMT10B TSLIG3C TSPAN32 TTC16 TUT4 TXK TXLNGY UBE2B USHBP1 USP9Y UTY VENTX VRK3 ZAP70
ZBTB25 ZCCHC4 ZCCHC7 ZNF101 ZNF141 ZNF273 ZNF276 ZNF37BP ZNF419 ZNF431 ZNF440 ZNF470 ZNF506 ZNF626 ZNF665 ZNF684 ZNF713 ZNF736P9Y ZNF789 ZNF816 ZNF831 ZNF835 ZNF890P ZNF969P

Gene list: PRKY IDG kinase ARCHS4 coexpression
